ABC-type transporter activity
Caenorhabditis elegans, Gene Ontology annotations

Primary active transporter characterized by two nucleotide-binding domains and two transmembrane domains. Uses the energy generated from ATP hydrolysis to drive the transport of a substance across a membrane.

Identifier: GO:0140359
Synonyms: ABC transporter; ABC-type efflux permease activity; ABC-type efflux porter activity; ABC-type transmembrane transporter activity; ABC-type uptake permease activity; ATP binding cassette transporter
Parent terms: is a ATPase-coupled transmembrane transporter activity
Child terms with annotated genes: ABC-type xenobiotic transporter activity (3); ABC-type vitamin B12 transporter activity (1); ABC-type glutathione S-conjugate transporter activity (2); ABC-type heme transporter activity (1); ABC-type peptide transporter activity (3)
Aspect: molecular function
Evidence codes: IBA biological aspect of ancestor; IEA electronic annotation

Genes annotated directly: enables, IEA (42):
- abcx-1 (ABC transporter family G domain-containing protein)
- abt-2 (ABC transporter domain-containing protein)
- abt-4 (ABC transporter domain-containing protein)
- abt-5 (ABC transporter domain-containing protein)
- abtm-1 (ABC transmembrane type-1 domain-containing protein;Iron-sulfur clusters transporter ABCB7, mitochondrial)
- ced-7 (ABC transporter ced-7;ABC transporter domain-containing protein)
- haf-1 (HAlF transporter (PGP related))
- haf-2 (ABC-type antigen peptide transporter)
- haf-3 (ABC transmembrane type-1 domain-containing protein)
- haf-4 (ABC-type antigen peptide transporter)
- haf-6 (ABC transporter ATP-binding protein;Mitochondrial potassium channel ATP-binding subunit)
- haf-7 (HAlF transporter (PGP related))
- haf-8 (HAlF transporter (PGP related))
- haf-9 (ABC-type antigen peptide transporter)
- hmt-1 (Heavy metal tolerance factor 1)
- pgp-1 (Multidrug resistance protein pgp-1)
- pgp-10 (P-GlycoProtein related)
- pgp-11 (P-GlycoProtein related)
- pgp-12 (P-GlycoProtein related)
- pgp-13 (P-GlycoProtein related)
- pgp-14 (P-glycoprotein 14)
- pgp-2 (ABC-type xenobiotic transporter)
- pgp-3 (Multidrug resistance protein pgp-3)
- pgp-4 (P-GlycoProtein related)
- pgp-5 (P-GlycoProtein related)
- pgp-6 (P-GlycoProtein related)
- pgp-7 (P-GlycoProtein related)
- pgp-8 (P-GlycoProtein related)
- pgp-9 (P-GlycoProtein related)
- pmp-1 (ABC transporter domain-containing protein)
- pmp-2 (Peroxisomal Membrane Protein related)
- pmp-3 (ATP-binding cassette sub-family D member 4)
- pmp-4 (ABC transporter domain-containing protein)
- pmp-5 (ABC transmembrane type-1 domain-containing protein;ABC transporter domain-containing protein)
- wht-1 (ABC transporter ATP-binding protein/permease wht-1)
- wht-2 (ABC transporter domain-containing protein)
- wht-3 (ABC transporter ATP-binding protein/permease wht-3;ABC transporter domain-containing protein)
- wht-4 (ABC transporter domain-containing protein)
- wht-5 (ABC transporter domain-containing protein)
- wht-6 (ABC transporter domain-containing protein)
- wht-7 (ABC transporter domain-containing protein)
- wht-8 (ABC transporter domain-containing protein)

Genes annotated directly: enables, IEA; IBA (9):
cft-1, mrp-1, mrp-2, mrp-3, mrp-4, mrp-5, mrp-6, mrp-7, mrp-8
